microRNA set: AACUCAC
Species: Mus musculus
Database: miEAA, miRBase Seed family mature

microRNAs (1):
mmu-miR-3087-3p
